# CL14

Organism: Homo sapiens
Source: Harmonizome dataset CCLE Cell Line Gene CNV Profiles
Set type: cell line
Association: gene-cell line associations by copy number variation of gene across cell lines
Measurement: copy number variation by microarray

Human lung adenocarcinoma cell line. (BRENDA Tissue and Enzyme Source Ontology, BTO_0003344)

High copy number (121):
- MBD5 (methyl-CpG binding domain protein 5)
- GPR158 (G protein-coupled receptor 158)
- NEFH (neurofilament heavy chain)
- PPIAL4G (peptidylprolyl isomerase A like 4G)
- ANKRD20A12P (ankyrin repeat domain 20 family member A12, pseudogene)
- RUMY4 (RUMY family member 4)
- LRRTM4 (leucine rich repeat transmembrane neuronal 4)
- SRGAP2B (SLIT-ROBO Rho GTPase activating protein 2B)
- MIR4686 (microRNA 4686)
- INS (insulin)
- IGF2 (insulin like growth factor 2)
- IGF2-AS (IGF2 antisense RNA)
- TH (tyrosine hydroxylase)
- INS-IGF2 (INS-IGF2 readthrough)
- MIR483 (microRNA 483)
- PUM2 (pumilio RNA binding family member 2)
- PLCXD1 (phosphatidylinositol specific phospholipase C X domain containing 1)
- GTPBP6 (GTP binding protein 6)
- LINC00685 (long independently transcribed non-coding RNA 685)
- SLC25A6 (solute carrier family 25 member 6)
- CSF2RA (colony stimulating factor 2 receptor subunit alpha)
- ASMTL-AS1 (ASMTL antisense RNA 1)
- MIR3690 (microRNA 3690)
- CRLF2 (cytokine receptor like factor 2)
- IL3RA (interleukin 3 receptor subunit alpha)
- PPP2R3B (protein phosphatase 2 regulatory subunit B''beta)
- P2RY8 (P2Y receptor family member 8)
- ASMTL (acetylserotonin O-methyltransferase like)
- OR51A2 (olfactory receptor family 51 subfamily A member 2)
- GABRG3 (gamma-aminobutyric acid type A receptor subunit gamma3)
- SIGLEC14 (sialic acid binding Ig like lectin 14)
- SHOX (SHOX homeobox)
- EEA1 (early endosome antigen 1)
- JARID2 (jumonji and AT-rich interaction domain containing 2)
- TEK (TEK receptor tyrosine kinase)
- REXO6P (RNA exonuclease 6, pseudogene)
- LRRC19 (leucine rich repeat containing 19)
- BEND3P3 (BEN domain containing 3 pseudogene 3)
- LOC401010
- EQTN (equatorin)
- MIR4784 (microRNA 4784)
- LOC150776
- IFT74 (intraflagellar transport 74)
- LOC643339 (uncharacterized LOC643339)
- MOB3B (MOB kinase activator 3B)
- MZT2A (mitotic spindle organizing protein 2A)
- TMPRSS11E (transmembrane serine protease 11E)
- RCHY1 (ring finger and CHY zinc finger domain containing 1)
- THAP6 (THAP domain containing 6)
- USO1 (USO1 vesicle transport factor)
- G3BP2 (G3BP stress granule assembly factor 2)
- CXCL2 (C-X-C motif chemokine ligand 2)
- LOC441025
- CDKL2 (cyclin dependent kinase like 2)
- ODAPH (odontogenesis associated phosphoprotein)
- SFTPA1 (surfactant protein A1)
- PARM1 (prostate androgen-regulated mucin-like protein 1)
- CXCL9 (C-X-C motif chemokine ligand 9)
- EPGN (epithelial mitogen)
- BTC (betacellulin)
- SDAD1 (SDA1 domain containing 1)
- NAAA (N-acylethanolamine acid amidase)
- MIEF2 (mitochondrial elongation factor 2)
- SHMT1 (serine hydroxymethyltransferase 1)
- SMCR8 (SMCR8-C9orf72 complex subunit)
- COX18 (cytochrome c oxidase assembly factor COX18)
- TGOLN2 (trans-golgi network protein 2)
- PPEF2 (protein phosphatase with EF-hand domain 2)
- FLII (FLII actin remodeling protein)
- ATPAF2 (ATP synthase mitochondrial F1 complex assembly factor 2)
- ALKBH5 (alkB homolog 5, RNA demethylase)
- LLGL1 (LLGL scribble cell polarity complex component 1)
- MYO15A (myosin XVA)
- DRG2 (developmentally regulated GTP binding protein 2)
- GID4 (GID complex subunit 4 homolog)
- PF4V1 (platelet factor 4 variant 1)
- CXCL1 (C-X-C motif chemokine ligand 1)
- CXCL3 (C-X-C motif chemokine ligand 3)
- PPBPP2 (pro-platelet basic protein pseudogene 2)
- AREG (amphiregulin)
- TOP3A (DNA topoisomerase III alpha)
- PPBP (pro-platelet basic protein)
- PF4 (platelet factor 4)
- CXCL5 (C-X-C motif chemokine ligand 5)
- KRT17P5 (keratin 17 pseudogene 5)
- ANKRD17 (ankyrin repeat domain 17)
- DRC3 (dynein regulatory complex subunit 3)
- TUBA3D (tubulin alpha 3d)
- CXCL8 (C-X-C motif chemokine ligand 8)
- CXCL6 (C-X-C motif chemokine ligand 6)
- EREG (epiregulin)
- LOC728040
- AFM (afamin)
- ELMOD3 (ELMO domain containing 3)
- CAPG (capping actin protein, gelsolin like)
- RETSAT (retinol saturase)
- EVPLL (envoplakin like)
- TCF7L1 (transcription factor 7 like 1)
- SH2D6 (SH2 domain containing 6)
- VAMP8 (vesicle associated membrane protein 8)
- ALB (albumin)
- AFP (alpha fetoprotein)
- ZNF286B (zinc finger protein 286B (pseudogene))
- TBC1D28 (TBC1 domain family member 28)
- GNLY (granulysin)
- SFTPB (surfactant protein B)
- VAMP5 (vesicle associated membrane protein 5)
- C2orf68 (chromosome 2 open reading frame 68)
- RNF181 (ring finger protein 181)
- TMEM150A (transmembrane protein 150A)
- USP39 (ubiquitin specific peptidase 39)
- LOC100630918
- GGCX (gamma-glutamyl carboxylase)
- MAT2A (methionine adenosyltransferase 2A)
- RASSF6 (Ras association domain family member 6)
- MTHFD2L (methylenetetrahydrofolate dehydrogenase (NADP+ dependent) 2 like)
- FAM106A (family with sequence similarity 106 member A)
- UGT2B15 (UDP glucuronosyltransferase family 2 member B15)
- CCDC144BP (coiled-coil domain containing 144B, pseudogene)
- LGALS9C (galectin 9C)
- USP32P2 (ubiquitin specific peptidase 32 pseudogene 2)

Low copy number (1103):
RAB33B, C3orf70, PADI2, EHHADH, MDH1, UGP2, VPS54, EHHADH-AS1, MIR875, MIR599, ASAP1, DHRS4L2, VPS8, DLGAP2, CDKAL1, FCHO2, MAPK4, AGFG1, SS18, PSMA8, LOC286083, QRFPR, ARHGEF38-IT1, WDPCP, IGF2BP2,
SENP2, IGF2BP2-AS1, FSBP, TMEM41A, KBTBD11, LIPH, AQP4, PCAT18, VPS13B, RAD54B, B4GALT6, SLC25A52, TRAPPC8, RNF125, RNF138, MIR302F, DSC2, ZNF271P, ZNF24, TMEM50A, ZNF396, DSC1, INO80C, MIR3975, DSC3,
MIR187, C18ORF21, TAF4B, MYC, GALNT1, TTR, LOC100652770, MEP1B, WBP11P1, DSG3, DSG1, KLHL14, DTNA, AQP4-AS1, SLC39A6, ELP2, MAPRE2, RPA4, ARHGEF10, FBXO25, TDRP, NOL4, PIK3C3, CDH19, TPGS2,
MIR4318, KC6, ASXL3, DSG2, ARHGEF38, RTTN, MIR5583-2, MIR5583-1, MIR596, CLN8, SYT4, DSG4, MAP3K13, ZNF596, RPL23AP53, XPR1, MIR5011, DSEL, PSTPIP2, SLC14A1, HAUS1, ZNF397, ZSCAN30, MIR548AV, KCTD1,
ARK2N, MIR4319, EPG5, KIAA1328, C18orf54, STARD6, HDHD2, CBLN2, SPAG16, TBC1D31, SACK1A-AS1, SACK1A, MIR4663, CD226, SERPINB13, SERPINB12, SERPINB2, HMSD, VPS4B, KDSR, SERPINB7, C1orf21, SERPINB3, LOC100505817, ATP5F1A,
SNORD58A, SNORD58C, SNORD58B, RPL17, MIR1539, C18orf32, RPL17-C18orf32, MIR1207, CDH2, ACAA2, SCARNA17, GBP3, LYPD2, SLURP1, THEM6, STK17A, ERICH1, CYP11B1, LY6E, CYP11B2, LY6S-AS1, LY6E-DT, LY6H, NAA15, HAS2-AS1,
HAS2, SIGLEC15, SNORA37, POLI, MC4R, FECH, NARS1, BOD1L2, ST8SIA3, ELOA3BP, ELOA2, ELOA3DP, ELOA3P, DYNAP, IER3IP1, TXNL1, MIR4743, MIR3591, MIR122, CCDC178, ZHX1-C8orf76, FBXO32, C8orf76, ZHX1, DERL1,
ZCCHC2, SERPINB4, LOC400654, CCDC68, DSCC1, RAB27B, NTAQ1, SERPINB10, PMAIP1, CASC8, MIR4744, POU5F1B, LOC100505549, MYOM2, MTBP, PCAT1, CDH20, CHST9, ARC, GML, PSCA, LOC100288181, LY6K, ADGRB1, MIR1206,
LOC100505474, ZBTB7C, UTP23, RAD21-AS1, MIR3610, LRATD2, RAD21, MIR1205, COL14A1, SERPINB5, ZNF532, ATAD2, LIPG, TAF2, MIR1208, SMAD7, MRPL13, LMAN1, POP1, GRP, RAX, MIR4471, ARK2C, PABPC1, DOCK1,
SNX31, ERICH5, AARD, FAM91A1, DEPTOR, LINC00977, TRHR, ENY2, EBAG9, NUDCD1, PHLPP1, FBXO15, TIMM21, MOCOS, C18orf63, CYB5A, GPR20, LINC01300, ASAP1-IT1, TMEM74, MIR1204, OACYLP, CPLX4, RPL30, SNORA72,
RIDA, MTDH, CCN3, MIR5680, RRM2B, UBR5, KLF10, ZNF706, NACA4P, SLEAR, LINC-ROR, OC90, ATP6V1C1, COX6C, ANKRD46, FBXO43, POLR2K, YWHAZ, DLG1, LOC100505776, AZIN1, MIR548A3, CFAP53, CXXC1, MBD1,
LINC00964, ZNF572, SQLE, TRIB1, ONECUT2, SAMD12-AS1, SMAD2, EIF3H, PIAS2, LINC00861, MED30, SOCS6, TMX3, LOC100131655, KLHL38, SERPINB8, CDH7, TMEM70, ELOC, ABRA, PKHD1L1, COLEC10, ENPP2, FLJ39080, MIR2052,
DENND3, TMEM65, MBD2, LAPTM4B, ZHX2, WASHC5, TSPYL5, CNDP1, ZNF407-AS1, CNDP2, KCNS2, MTERF3, RNF19A, TATDN1, NDUFB9, RNF139, LINC00908, TSHZ1, PTGR3, TMEM71, HPYR1, DCSTAMP, SPAG1, LINC00051, MIR4320,
SMIM21, ZNF236, DONSON, RNF152, SON, MIR4765, STAU2-AS1, MIR4661, PIP4P2, NRBP2, PUF60, CCDC166, LINC02878, MIR4664, SACK1H, ZNF707, MAPK15, ASAP1-IT2, TYW2, ST8SIA5, ANXA13, MIR4529, KCNV1, RIT2, RPL7,
RDH10, LOC100130301, UBE2W, ZFAT-AS1, LY96, RELCH, RBM12B-AS1, RBM12B, TMEM67, LRRC69, LOC400655, MIR30D, MIR30B, MIR5681A, MIR5681B, SLC26A7, MIR937, SLC45A4, SCRIB, SLC66A2, TXNL4A, HSBP1L1, GDAP1, EMC2, SHARPIN,
MAF1, CYC1, WDR97, GPAA1, ATP8B1, DIPK1C, NIPAL2, SEC11C, MAL2, JRK, ODF1, UQCRB, MIR3151, GSDMC, BAALC-AS2, DCAF13, LOC100500773, LRP12, SLC30A8, CFAP418, PLEKHF2, CRYZL1, SKA1, OSR2, GART,
DYM, ATP5PO, SLC5A3, MRPS6, GALR1, ZBTB10, NECAB1, OTUD6B, SNTB1, CALB1, MIR661, KCNK9, EPPK1, MIR5194, PI15, RIPK2, GAREM1, HEY1, E2F5, RBIS, SYBU, CIBAR1, TNFRSF11B, ZFHX4-AS1, PTP4A3,
SMIM11, KCNE2, LINC00310, GEM, PDP1, MIR378D2, TERF1, CCDC102B, IQANK1, FABP5, EXOSC4, PMP2, HGH1, FABP12, FABP4, FABP9, GRINA, PARP10, SPATC1, OPLAH, NSMCE2, MATN2, CA1, CA13, CA3,
CA2, BAALC-AS1, MROH1, SLC25A32, SALL3, RGS22, HHLA1, NDUFAF6, ALPK2, TP53INP1, INTS8, CCNE2, IL10RB-DT, KATNAL2, FER1L6-AS1, ZNF696, MAFA, ZFP41, GLI4, IL10RB, DNAJC28, LINC00649, IFNAR2, ZNF516, LINC01548,
C8orf88, SCX, HSF1, BOP1, DGAT1, SLC52A2, CATSPERQ, FBXL6, SCRT1, MIR939, MIR1234, HNF4G, IFNAR1, LINC00536, TMEM64, DECR1, NBN, MIR5708, STMN2, LRRCC1, LOC286094, LINC02906, RMDN1, ATP6V0D2, PLEC,
CPNE3, ANGPT1, PEX2, OSGIN2, NDRG1, CHRAC1, KHDRBS3, SLC10A5, ZFAND1, IMPA1, ZNF34, RBFA, CPSF1, PTDSS1, IL7, ZNF251, DCAF4L2, BAALC, CTHRC1, PARD6G-AS1, DNAAF11, LOC100288748, ESRP1, LINC01298, DPY19L4,
MIR3150B, MIR3150A, MIR4472-1, PSKH2, TOP1MT, LOC339298, GSDMD, NAPRT, MROH6, SDC2, PPP1R16A, GPT, OLIG1, LRRC24, LRRC14, C8orf82, RECQL4, SLC33A2, MIR924HG, ADCK5, FOXH1, KIFC2, TMEM50B, PKIA, ZC2HC1A,
IFNGR2, MRPS28, MIR548AO, FLJ46284, TRIQK, SNX16, WWP1, MIR2053, ARID4B, TBCE, GGPS1, TNFRSF11A, MIR3180-4, SBSPON, CHMP4C, EIF3E, SLC39A4, ZNF517, RPL8, ADNP2, MSC, VPS28, GALNT13, RHPN1, RHPN1-AS1,
CPQ, OLIG2, ERCC4, ZNF704, TIGD5, REXO1L1P, HAPSTR1, RRN3, RPRD1A, TPD52, CLIC6, LINC00305, ATF7IP2, CIBAR1-DT, PSD3, CCN4, TRPA1, CDH17, LOC392232, PDILT, RSPO2, MIR193B, MIR365A, BFAR, BIRC6,
ZNF407, FZD6, MIR484, BCAR4, LYRM1, PARD6G, LOC100132891, LOC643542, PHF20L1, MPV17L, ANKS4B, ABCA15P, CRYM, EEF1D, ZP2, LDAF1, PAXBP1-AS1, EPCIP, PYCR3, CRISPLD1, SYNJ1, DPYS, CFAP298, CYRIB, RSL1D1,
ZFHX4, C8orf33, DEXI, TRAM1, ZNF16, LINC00160, GPIHBP1, NUBP1, TVP23A, EMP2, CNGB3, ZFAT, JPH1, MIR4718, UMOD, MIR548D1, MIR548AA1, TNFRSF17, MOSMO, VWA3A, UQCRC2, GDF6, MRTFB, AGO2, ITPRIPL2,
TMC7, COQ7, CLEC19A, CCP110, GDE1, VPS35L, TMC5, MARF1, ZC3H7A, TCF4, DCUN1D3, LOC81691, ACSM3, THUMPD1, ERI2, SYT1, LOC554206, RRN3P1, TONSL, ARHGAP39, TTC27, STAU2, LINC00159, PAXBP1, EPCIP-AS1,
NFATC1, DNAH3, TCP10L, SNORA80A, URB1-DT, PRDM14, EVA1C, COG7, TMEM186, GSPT1, TMED10P1, ZNF252P-AS1, ZNF252P, MIS18A, LOC286190, LACTB2, MROH5, HMGN1, BRWD1-AS1, PLA2G10, GP2, ATP9B, PDZD9, ARL6IP1, SLA,
SMG1, LITAF, SYT17, TNP2, PRM1, PRM3, PRM2, SOCS1, ACSM1, LINC00534, LCMT1-AS2, ZKSCAN2, KNOP1, CEP20, SERPINB11, METTL22, RBBP6, TMEM114, EARS2, GGA2, SCNN1G, LOC286189, HS3ST2, LOC100287846, ZNF7,
ZNF250, MRAP, URB1, CIITA, TEKT5, SH3BGR, MRO, LINC00293, RPS15A, PIGN, SETBP1, PARN, CBR1, SETD4, ACSM5, SLCO5A1, SULF1, CHP2, CBR3, SNHG6, SNORD87, LINC01289, CHAF1B, ZFPM2, MORC3,
FHOD3, RMI2, ITSN1, AQP8, LCMT1, MIR4760, GPRC5B, ZFTRAF1, B3GALT5-AS1, TNRC6A, SLC5A11, ZC3H3, B3GALT5, STK3, LINC00114, SOD1, SCAF4, UBFD1, MIR802, IGSF6, CACNG3, RCAN1, C8orf44, VCPIP1, PSMG1,
BRWD1, COMMD5, NCOA2, LINC01426, SLC7A13, GET1, LCA5L, IGSF5, CDR2, ST3GAL1, EEF2K, COPS5, VXN, MYBL1, ACSM2A, LINC00967, CRH, TRIM55, RRS1-DT, TCF24, TXNDC11, CLEC16A, CSPP1, PPP1R42, SIM2,
CYP7A1, EXT1, KRTAP19-8, USP7, DSCAM-AS1, PMM2, SCNN1B, NDUFAB1, SOX17, MMP16, PTTG3P, PTK2, RPS20, SNORD54, MOS, CPPED1, SBF1P1, DSCR8, DSCR4, DSCR10, TCEA1, POLR3E, KCNE1, SNN, RRS1,
ADHFE1, MIR124-2, CTIF, MIR124-2HG, ATG7, LINC01299, GGH, TTPA, YTHDF3, EFR3A, NPBWR1, ALKAL1, ERN2, ARHGAP17, ACSM2B, UBXN2B, SDCBP, RRN3P3, PIGP, CHCHD7, SDR16C5, MRPL15, LYPLA1, HUNK, USP31,
PALB2, KRTAP11-1, LOC401463, BHLHE22, LINC00251, KRTAP21-3, KRTAP21-2, KRTAP21-1, RP1, NTAN1, METTL9, KRTAP7-1, SGK3, C8orf44-SGK3, ABCC6P2, DSCAM-IT1, ETS2, LINC00323, TMEM68, NKAIN3, PLAG1, TGS1, PLAC4, MIR3197, PCP4,
LINC00968, MCMDC2, LOXHD1, UBE2V2, LINC00189, FER1L6, ARMC1, LINC01630, DNAJC5B, MEX3C, GRIK1-AS1, PCMTD1, PKNOX1, PLK1, U2AF1, SNAI2, NDUFV3, FAM135B, DCTN5, NSMAF, DSCR9, BPNT2, POMK, CEBPD, LRRC3,
LRRC3-DT, CFAP410, RUNX1T1, KRTAP10-3, KRTAP10-2, KRTAP10-1, TSPEAR-AS2, KRTAP10-6, KRTAP10-5, KRTAP10-4, MCM4, LINC00113, MICU3, RUNX1-IT1, KRTAP8-1, CYP7B1, XKR9, BACE2, NPIPB5, SMG1P1, SAMD12, LOC286177, LINC00588, ME2, ATP6V1H,
KRTAP12-1, KRTAP12-2, KRTAP10-8, KRTAP12-3, KRTAP12-4, KRTAP10-9, KRTAP10-11, PENK, KRTAP10-10, BMERB1, SUMO3, TRPS1, CTDP1, MIR4717, SNORD60, MIR3677, MIR3180-5, MIR940, BRICD5, RAB26, RNPS1, DNASE1L2, E4F1, MIR4516, ECI1,
PGP, MLST8, MTFR1, PDE7A, LTN1, LINC01547, MIR4470, LOC100133286, ASPH, CBS, CLXN, UBE2G2, VPS26C, TTC3, FLJ42627, LOC652276, IQCK, PFKL, AIRE, ICOSLG, MIR548H4, RIPPLY3, PPDPFL, ZNF623, PWP2,
GATD3, ABAT, TG, C8orf34, KRTAP20-4, KRTAP6-3, KRTAP20-1, KRTAP22-1, KRTAP22-2, KRTAP6-2, KRTAP6-1, KRTAP20-3, KRTAP20-2, LOC100129027, RSPH1, ADAMTS1, TFF1, PVT1, KCNJ15, ERVK13-1, KRTAP13-4, KRTAP13-3, KRTAP15-1, TFF3, KRTAP13-1,
RRP1, LOC284837, CSTB, MIR4327, KRTAP13-2, KRTAP27-1, KRTAP23-1, KRTAP26-1, CLDN17, RRP1B, RGS20, PDXK, PKD1, MIR1225, TRAF7, ABCA3, CASKIN1, USP16, CCT8, MAP3K7CL, BACH1, RWDD2B, CYYR1, TOX, KCTD5,
OPRK1, RB1CC1, RIPK4, RNF151, ZNF598, NPW, SYNGR3, SNORA64, SNHG9, SNORA10, SNORA78, RPS2, LINC00111, PICSAR, LINC00163, PDPK1, CCNF, NTN3, ATP6V0C, AMDHD2, TEDC2, CEMP1, TBC1D24, ABCA17P, DNMT3L,
MIR3178, TFF2, TMPRSS3, MX2, LINC00314, NHERF2, NTHL1, DNAJA3, KRTAP19-7, ADAMTS5, MIR4759, MSRB1, RPL3L, NDUFB10, SPATC1L, TSC2, FTCD, PCBP3, COL6A1, COL6A2, ZNF295-AS1, ZBTB21, KRTAP19-2, KRTAP19-3, KRTAP19-1,
KRTAP19-6, KRTAP19-4, KRTAP19-5, ITGB2, ITGB2-AS1, UMODL1-AS1, KRTAP24-1, KRTAP25-1, LINC00307, CLDN8, DLGAP3, HEMK2, LY6D, NETO1, SLX9, SRRM2-AS1, PHC2, ZNF362, MIR3605, ZSCAN20, PRSS27, CRYAA, GFER, LINC00479, LOC100130298,
KRTAP10-7, SSR4P1, LOC100507651
